Set: Brain - Cerebellum Male 30-39
Species: Homo sapiens
Database: Enrichr library GTEx Tissues V8 2023
Set type: genes expressed above or below average in a tissue or tissue sample
Resource: https://gtexportal.org/home/

Up-regulated or higher (100):
SRRM3, ZFYVE28, TRIM3, BSPH1, ACAP3, TFAP2E, ALS2, CPLX4, PPIP5K1, TMC2, RGS11, ZNF382, UNC80, KCNAB3, TRIM9, PTPRR, CCDC175, RAB37, TRIM67, SLC22A31, PPP1R17, PPFIA4, PLEKHD1, PCLO, PKD1,
MMP24, SLC6A7, BLACAT1, DISP2, USP17L8, ARHGEF33, STXBP5L, PVALB, WSCD2, TMEM178A, CA8, TMEM145, PAX6, ZIC4, COL27A1, ZIC3, MTCL2, CBLN1, CKMT1B, FGF17, GABRD, BRICD5, CARMIL3, GRM1, SLC1A6,
SCN2A, PRSS51, KCNK9, CLK4, SHF, LHX1, OTX2, KCNT1, CAMKK2, TENM1, ASIC3, GRIN2C, RNF112, KCNC1, SKOR1, SRGAP2, ZNF337, ERVV-1, GALNT9, OR1F1, TMEM266, SBK1, GRIK2, SLC35F4, CACNA1A,
SRRM4, CNPY1, FAT2, TRPM3, GRM4, COL13A1, PBOV1, GRID2, XKR7, ST8SIA5, PDZD7, ZP2, ADAM11, GRID2IP, TMEM132E, ZIC5, STRC, FGF3, TRANK1, MEGF11, MTCL1, ABCG4, TMEM120B, CACNA1G, GNG13
